Organism: Homo sapiens
Source: Enrichr library Azimuth 2023
Set type: marker genes of a cell type
Resource: https://azimuth.hubmapconsortium.org/

Genes (9):
ARHGAP6, CACNA1D, EGF, ESRRG, FGF13, LINC01762, SLC12A3, TMEM52B, TRPM6

Set: Kidney-L2-Distal Convoluted Tubule
